# Lateral amygdalar nucleus

Organism: Mus musculus
Source: Enrichr library Allen Brain Atlas
Set type: genes expressed above or below the brain average in a brain structure
Resource: http://www.brain-map.org/

Up-regulated or higher (301):
Btbd9, Llgl2, Mindy4, Gmpr2, Lmo7, Tmem72, Odad3, Lpcat3, Gmip, Casp3, Pole2, Zfp474, Otx2, Commd4, Ubl5, Slc10a7, Galc, Mxd4, Mamstr, Trpm3, Usp10, Txndc15, Zc3h14, Tfpi2, Rnf138,
Gdf5, Pag1, Egfl8, Rab43, Xpo7, Prpf39, Polr3h, Smad5, Cox6b2, Grp, Lrrn4cl, Folr1, Nfyb, Tas2r139, Chst4, Catsperb, Yy1, Lypd1, Glod4, Slx4, Pth2r, Lsm14b, A1cf, Cpt1c, Cables1,
KIAA1598, Hgf, Armc8, Ttc28, Rom1, Nras, Galk2, Tmem9, Siglecg, Gmeb1, Bloc1s1, Ascl2, Cby3, C21ORF59, Hic1, Slc9a4, Emid1, Dnajc1, Rps6ka4, Klhl26, Dus4l, Pbxip1, Irx6, Cacna1b, Gimap8,
Otof, Lrrc32, Zbtb10, Bmp4, Edar, Limd1, Pltp, Fsd2, E2f3, Btla, Slc30a7, Samd4b, Tslp, Tnni3k, Tceal5, Selplg, Patz1, Ctsc, E2f7, Birc2, Hoxc11, Fbxl6, Cab39l, Rps6ka2, Tmem11,
Tbcd, Cnih3, Itgb5, Tfdp1, Kptn, Fam120a, Ube2q1, Ltbp4, Ppan, Eif2ak3, Slc17a4, Prkd3, Kl, Zdhhc7, C12ORF66, Cpa5, Zfp593, Tbc1d19, Dab2ip, Brd7, Hdac1, Slc35a4, Hmbs, Tmem237, Nudt14,
Fam120c, Tarm1, Atad2b, Slc26a2, Ess2, Elk1, Pik3r5, Atoh8, Ambra1, Rbm6, Kctd14, Slc22a14, Wfdc2, Yme1l1, Cyb5b, Ager, Pcf11, Cd19, Or11h6, Jam3, Spink5, Cldn9, Macrod2, Ash1l, Tyw2,
Fancg, Etnk2, Tbl1x, Kcnmb3, UGT2B10, C17ORF49, Erap1, Zfp697, Ptcra, Cmbl, Zc3h6, Sdk1, Fbf1, Fgr, Rbm47, Top3b, Tut1, Hint2, Spc24, Zfp830, Ercc4, Ptx3, Ankfn1, Vcam1, Ocrl,
Bbs7, Grpr, ZNF777, Gal3st1, Ldaf1, Brpf3, Tent5a, Rcor1, Lrp1b, Glis1, Cyp8b1, Kctd4, Spink8, Atg9b, Insig2, Taf1a, Wrap53, Ckap2, Mkln1, Dbi, Lpar3, Fat1, Otulinl, Gpr82, MORC2,
Fem1a, Olfml1, Apex2, Ccdc148, Nxph2, ZNF799, Tmem247, Ypel3, Rnase6, Pcif1, Scn11a, Gm2a, Man1a, Clec1b, Spg11, Sh3d19, Mdc1, Il1b, Lmo1, Prelp, Astl, Fam162a, Zfyve16, Lamb2, Syce3,
Trpc7, Ptpn6, Slc30a4, Fam76a, Cebpa, Efs, ZNF280B, Wtip, Alg6, Pdia2, Neo1, Cep55, Pnrc1, Tex10, Mmadhc, Ssh2, Iho1, Leng9, C11ORF97, Fzd4, Ssr3, Lima1, Dalrd3, Zfp560, Ebna1bp2,
C5ORF52, Cnga4, Ascc2, Tbx20, Thbs4, Fbxl21, Adnp, Calml4, Ubiad1, Dbt, Polk, Nkain2, Cd68, Pex5, Galnt5, Lrriq1, Galr2, Sec16a, Bhlhb9, Slc22a1, Myog, Rps6ka5, Cdyl, Clk2, Sh3bp1,
Pyy, Angptl3, ZNF383, F11r, C1ORF85, Epn2, Eef1e1, Taf6, Hoxd4, Pdia4, Eed, Col23a1, C4ORF33, Itga2b, TCTE3, Bmal2, Alpl, Cwc22, Wfs1, Hif1a, Tnn, Lag3, Ppp1r15b, Crat, Pdia3,
Samd7

Down-regulated or lower (300):
Or6s1, Nkiras2, Dse, Ankrd55, Fzd1, Uck1, Pla2g2e, Rpn2, Clcnkb, Exosc3, Ppp4r1, Cryba2, Auh, Pacsin3, Coxfa4l2, Irf7, Asb1, Sfr1, Rhoc, Edn2, Asgr2, Ripk2, Cyth4, Ugt2a3, C20ORF141,
Chtf18, C14ORF119, Clcn7, Fbxo32, Slc39a2, Mmp7, Casp9, Lamtor3, Lztfl1, Krt81, Kcnh8, Prkg2, Hcn4, Macrod1, Sult6b1, Zdhhc22, Acyp2, Igf2bp1, Slc12a3, Pwwp3a, Clpb, Zfhx4, Pex3, Map3k8, Qtgal,
C3ORF20, Idi1, Nudt4, Lyzl4, Mier1, Fibp, C16ORF52, Tlcd4, Gmeb2, Chrna3, Ccdc92, Dnmt3b, Clrn3, Mpzl3, Rab5c, Slc9a8, Tcf15, Tnnt1, Lhx5, Grhpr, Recql5, Masp2, Golgb1, Myl9, Golph3l,
Cyp27a1, Serpinf1, Atp8b3, Prpsap2, Uap1, Wdr31, Lrp2bp, Pcbd1, Gjb6, Spata3, Tmx3, Slc12a8, Lctl, Ubqlnl, Creb3l1, Ufsp2, Cdc42ep5, Cmpk2, Upf2, Gbe1, Pdcl2, Sgo2a, Pakap, Sema5b, LOC102723903,
Nup58, Ing1, Zfp426, Fastkd3, Grhl2, Tmem80, Ctrl, Cst8, Slc38a2, Slc11a2, Acyp1, Myl12b, Nt5c3, Akap12, ZNF804B, Shcbp1, Adgre5, Met, Ufc1, Slc5a9, Pip4p2, Rbm27, Cela1, Mark4, B3gnt5,
Tmem121, Efhd1, Gemin7, Adamtsl4, Impg2, Lrig1, Rbm4b, Isl1, Caprin2, Erich1, Asb10, Klhl25, Gp2, Orc5, Rnf8, Il17rb, Pex7, Psenen, Rab7b, Ms4a7, Apeh, Tmcc3, Taok2, Trim68, Psmg2,
Phactr4, Pole3, Il17rc, Best1, Or10q1, Dpt, Mob3b, Marveld3, B3galt5, Aldh1l1, Zfp263, Plp2, Adcyap1, Taf9b, Hhat, FAM127A, Zfp276, Higd1a, Gpr139, Msl1, Apol6, Rab13, Pmp22, D2hgdh, Mthfd2,
Dennd4b, Tcf7l1, Wnt2b, Ttf2, Kyat1, Brf2, Bet1, Trmu, S100a3, Slc35e1, C10ORF82, Spsb2, Acsm4, Vwde, Pank2, Kcne5, Tmprss6, Tdrd1, Rab3il1, Pld1, C2ORF49, Yrdc, Plcxd2, Klk6, CYP4F8,
Uck2, Gpr37l1, Pigh, Slc39a14, Utf1, Plin5, Slc6a12, Tcl1, Deptor, Fkbp11, Tfap4, Tbc1d23, Ttc4, Incenp, Lonp2, Il15ra, Ramp3, Trim9, Zc4h2, Mrgprg, Pgr, Loxl4, Plekhg6, Ube2u, Eef1akmt2,
Nudcd2, Pax2, Nkain4, Mkrn3, Rad51ap1, Rasip1, Sall4, Hivep1, Plod1, Myc, Cmklr2, Cma1, ZNF726, Tap2, Gpt, Armcx3, Kntc1, Nbas, Lmod2, Map3k6, Rab38, Rara, Hes3, Dkk1, Adcy7,
Lingo4, Pkd1l2, Samd3, STRA13, Zfp182, Mcm8, Lipf, Fchsd1, Kirrel2, B3gat3, Sema7a, Mfng, Aqp7, Sim1, Them5, Pex13, Rttn, Cdh12, Stk24, Grpel2, Map4k2, Cldn12, Ntn4, Ppef1, Nop10,
Ap2a1, Trim31, Kcnq1, Ahcy, Fbxo28, Pgghg, P2ry10, Hus1, OR7A17, Mc3r, Vwce, Cpsf1, Adam20, G6pdx, Slc34a1, Mitd1, Cyp51, Itih3, Aldh1a2, Fchsd2, Slc25a34, Cdr2l, Smarcd2, Tpsg1, Crisp2
